Organism: Homo sapiens
Source: Gene Ontology annotations
Aspect: cellular component
Evidence codes: IDA direct assay

Genes annotated directly (1):
- ST3GAL1 (ST3 beta-galactoside alpha-2,3-sialyltransferase 1): located in, IDA PMID:9182658

GO term: Golgi medial cisterna membrane
The lipid bilayer surrounding any of the thin, flattened compartments that form the medial portion of the Golgi complex.
Identifier: GO:1990675
Synonyms: Golgi apparatus medial cisterna membrane; medial-Golgi cisterna membrane
Parent terms: is a Golgi cisterna membrane; part of Golgi medial cisterna
